microRNA set: SUMF2
Species: Homo sapiens
Database: miEAA, NPInter mature

microRNAs (80):
- hsa-miR-30c-1-3p
- hsa-miR-3175
- hsa-miR-373-3p
- hsa-miR-4261
- hsa-miR-412-3p
- hsa-miR-1202
- hsa-miR-181b-5p
- hsa-miR-302f
- hsa-miR-188-3p
- hsa-miR-346
- hsa-miR-181c-3p
- hsa-miR-670-3p
- hsa-miR-384
- hsa-miR-485-3p
- hsa-miR-616-3p
- hsa-miR-323b-3p
- hsa-miR-4319
- hsa-miR-3182
- hsa-miR-449c-3p
- hsa-miR-654-3p
- hsa-miR-3123
- hsa-miR-4270
- hsa-miR-4288
- hsa-miR-3193
- hsa-miR-150-3p
- hsa-miR-339-3p
- hsa-miR-4306
- hsa-miR-3146
- hsa-miR-122-3p
- hsa-miR-1184
- hsa-miR-15b-3p
- hsa-miR-612
- hsa-miR-635
- hsa-miR-3169
- hsa-miR-30c-2-3p
- hsa-miR-626
- hsa-miR-1284
- hsa-miR-629-3p
- hsa-miR-125a-3p
- hsa-miR-605-5p
- hsa-miR-570-3p
- hsa-miR-181a-3p
- hsa-miR-196a-3p
- hsa-miR-377-3p
- hsa-miR-3117-3p
- hsa-miR-185-3p
- hsa-miR-105-3p
- hsa-miR-516a-3p
- hsa-miR-218-1-3p
- hsa-miR-532-3p
- hsa-miR-10b-3p
- hsa-miR-1285-3p
- hsa-miR-1301-3p
- hsa-miR-10a-3p
- hsa-miR-759
- hsa-miR-668-3p
- hsa-miR-17-3p
- hsa-miR-378a-3p
- hsa-miR-125b-1-3p
- hsa-miR-33b-3p
- hsa-miR-4251
- hsa-miR-93-3p
- hsa-miR-744-3p
- hsa-miR-632
- hsa-miR-4287
- hsa-miR-3179
- hsa-miR-1231
- hsa-miR-3128
- hsa-miR-148b-3p
- hsa-miR-1299
- hsa-miR-214-3p
- hsa-miR-1260b
- hsa-miR-504-5p
- hsa-miR-1260a
- hsa-miR-452-3p
- hsa-miR-4271
- hsa-miR-892b
- hsa-miR-106a-3p
- hsa-miR-516b-3p
- hsa-miR-181d-5p
